Organism: Homo sapiens
Source: LncTarD

Positively regulated targets (2):
- PCNA (proliferating cell nuclear antigen): Liver cancer, ceRNA(miR-154), cell growth(+); PMID 31410212
- SOX4 (SRY-box transcription factor 4): Breast cancer, ceRNA(miR-340-5p), prognosis(-);cell metastasis(+);cell migration(+);cell invasion(+); PMID 32945462

Regulator (lncRNA or gene): PCNAP1 (proliferating cell nuclear antigen pseudogene 1)
